# alpha-L-fucosidase activity

Organism: Xenopus laevis
Source: Gene Ontology annotations
Aspect: molecular function
Evidence codes: IEA electronic annotation

Catalysis of the reaction: an alpha-L-fucoside + H2O = an alcohol + L-fucose.

Genes annotated directly (3):
- fuca1.L (alpha-L-fucosidase 1 L homeolog): enables, IEA
- fuca1.S (alpha-L-fucosidase 1 S homeolog): enables, IEA
- fuca2.L (alpha-L-fucosidase 2 L homeolog): enables, IEA

Identifier: GO:0004560
Parent terms: is a fucosidase activity
